Gene set: PMC10028171-CAM4-12-5859-s010.xlsx-A Target Of Up-Regulated miRNAs-Unnamed 2
Species: Homo sapiens
Database: Enrichr library Rummagene signatures
Study: PMC10028171
Set type: gene sets mined from supplementary tables of open-access papers
Resource: https://rummagene.com/

Labelled up (208):
UBE2Z, PLA2G2C, SMTN, RIMOC1, PCSK9, MTHFR, SPRY4, SLC47A2, WASF2, GPAT4, MAP1S, SIX3, MICOS10-NBL1, RTL8C, ANKEF1, NCS1, MEF2D, CBX5, SLC6A1, RNF40, PKNOX2, FXR1, UBE2D3, ADGRL1, E2F4,
KATNAL1, FASTK, DYRK2, THSD4, ATXN3, MNT, MTHFD2, MCL1, EFNB1, ICOSLG, ZBTB46, ZNF266, GPRC5B, PIN1, MAT1A, RALGAPA2, CABLES1, FHIP2A, AMOTL2, TMEM64, PPP2R2A, TRMT9B, VSIR, NR2F6, GPR173,
CBFA2T3, PHYHIP, CASTOR3P, NBL1, STK35, ZBTB47, SUMO1, RGS19, AKT2, NECTIN1, PLEC, SLC6A4, AP1B1, MYBL2, CASTOR2, USP12, KRT80, HEMK1, ZNF385A, CCNY, DCUN1D3, EPHA4, SKP1, ARL4C, B4GALT5,
DFFA, DUSP14, BRPF1, ING4, ATG9A, SIN3A, SOD2, RAB14, SLC15A4, MSN, TNPO1, ATPAF1, CDC27, UTP25, SCAMP4, PKM, EIF5AL1, TMEM50A, SNX11, MRPS21, SEPTIN8, TFAP4, FANCA, HADH, STOML3,
TCF3, RUSF1, MPL, DIPK2B, SFN, B3GALNT2, EMB, ASCL2, SLC47A1, DUSP22, KMT2D, ITGB1, FSTL4, YWHAZ, FEM1A, MAP4, RAB15, MEPCE, RPAP2, UBFD1, UNC13A, STMN3, SAMD9L, DDA1, RGS6,
ASPH, UTP15, YWHAQ, HAND2, B3GALNT1, PITPNC1, SENP2, KBTBD2, RTL8A, SCARF2, RPP25, CALR, HNRNPA3, ERC1, SLC39A9, GFER, SLC34A2, NLE1, ZNF740, CBARP, ZNF562, DDX39B, PDCL, TEX261, AZIN2,
MSC, FKBP15, MEGF9, EI24, ERGIC1, ZNF561, TOR4A, SLC35H1, HOXA3, E2F6, ABCC5, BICD2, NOP10, SPATA6, DNAL1, PSAP, PTBP2, TADA3, MLXIP, FBXL18, LASP1, BCL7A, UBL5, FOSL1, SMYD1,
SAP30BP, ELN, RICTOR, DDX6, SYNJ2BP, TMEM54, TP53, CD276, DGCR8, TMEM184B, CBX8, JADE2, GOLM2, NWD1, HOXB6, LRRC55, RGS5, SYNGR1, FKBP8, SECISBP2L, EIF5A, GRB10, AGO1, STXBP4, GLUL,
CNBP, ESR1, RTL8B, RAN, NFASC, KCNE3, COX10, HBS1L
